Organism: Drosophila melanogaster
Source: Alliance of Genome Resources curated wild-type expression

Genes expressed here (6):
- His4:CG31611 (histone H4): (fertilized egg stage, immunohistochemistry) PMID:11735001
- PolA2 (DNA polymerase alpha subunit 2): (fertilized egg stage, immunohistochemistry) PMID:11735001
- PCNA (Proliferating cell nuclear antigen): (fertilized egg stage, immunohistochemistry) PMID:11735001
- fs(1)Ya (female sterile (1) Young arrest): (embryonic stage, immunohistochemistry) PMID:8174776
- cid (centromere identifier): (fertilized egg stage, immunohistochemistry) PMID:11735001
- His2Av (Histone H2A variant): (fertilized egg stage, immunohistochemistry) PMID:11735001

Structure: male pronucleus
The haploid nucleus of the sperm cell following fertilization.
Identifier: FBbt:00000049
Parent terms: is a pronucleus
